Organism: Homo sapiens
Source: DSigDB
Evidence: PubChem bioassay activity

Targets (5):
- CHRM5 (cholinergic receptor muscarinic 5)
- CHRM4 (cholinergic receptor muscarinic 4)
- AR (androgen receptor): Potency 29.8493 uM
- RGS4 (regulator of G protein signaling 4)
- CHRM1 (cholinergic receptor muscarinic 1)

Compound: ATROPINE
